GO term: NAD+ nucleosidase activity
Species: Danio rerio
Database: Gene Ontology annotations
Description: Catalysis of the reaction: NAD+ + H2O = ADP-D-ribose + nicotinamide + H+.
Identifier: GO:0003953
Synonyms: beta-NAD(+) glycohydrolase activity; diphosphopyridine nucleosidase activity; DPNase activity; NAD glycohydrolase activity; NAD nucleosidase activity; NAD(+) glycohydrolase activity
Parent terms: is a hydrolase activity, hydrolyzing N-glycosyl compounds
Aspect: molecular function
Evidence codes: IBA biological aspect of ancestor; IDA direct assay; IEA electronic annotation

Genes annotated directly (1):
- sarm1 (sterile alpha and TIR motif containing 1): enables, IDA PMID:28334607; IEA; IBA
